Organism: Gallus gallus
Source: Gene Ontology annotations
Aspect: biological process
Evidence codes: IEA electronic annotation

Genes annotated directly (1):
- HES1 (hes family bHLH transcription factor 1): involved in, IEA

GO term: negative regulation of inner ear receptor cell differentiation
Any process that stops, prevents or reduces the frequency, rate or extent of inner ear receptor cell differentiation.
Identifier: GO:2000981
Synonyms: negative regulation of inner ear hair cell differentiation
Parent terms: is a negative regulation of mechanoreceptor differentiation; is a regulation of inner ear receptor cell differentiation
Regulates: negatively regulates inner ear receptor cell differentiation
